Set: hsa-miR-3618
Species: Homo sapiens
Database: Harmonizome dataset TargetScan Predicted Nonconserved microRNA Targets
Link: http://www.targetscan.org/cgi-bin/targetscan/vert_70/targetscan.cgi?mirg=hsa-miR-3618
Set type: microRNA
Association: target gene-microRNA associations predicted using nonconserved miRNA seed sequences
Measurement: association by computational motif search

Genes (210):
AK7 ASCC3 DIP2C SMIM18 OPN3 SCOC CDK1 SCML2 CCL28 GLT6D1 CARINH HPGD TRIM42 CYP1B1 SUSD5 PRPSAP2 ZNF721 NFATC2IP SEC22B HPS5 CCDC51 NCBP3 TRIM14 DGKB MTERF2
SMARCA5 RHAG DCAF13 SDE2 TM4SF18 LIN28B ATP4B PCDHB16 FRMD3 FMO3 DEFB125 NTN4 UBR1 SERINC1 GCOM1 DNER ZBTB4 KLHL28 PSAT1 SESTD1 ASB15 CLVS1 PUDP LYPLAL1 ARHGAP17
HEATR5A NME7 DHX9 MUC15 GCNA TMEM50A EGF SLC5A9 MYO1D THNSL1 TRIM33 ZNF84 MTUS1 DUS4L PLOD2 SLC25A32 CCN3 RPL15 RBM33 ZFYVE16 ATP5IF1 BTF3L4 DENND2D GATAD1 CASP2
BTN2A1 BLTP1 CALU POP5 NPHP3 SLC9A2 PTGFR BLOC1S5 KCNJ2 TBC1D22A LMBR1 ATF7IP2 UBE2F ID2 CTAGE1 SF3A1 NEK7 VGLL4 GABPB1 SLITRK6 SLC39A8 FANCD2 SEPTIN6 DHFR2 RNF150
HEMGN SLC17A4 LEPR FSTL5 MRTO4 OSGEPL1 ACAP2 DESI1 PGAM1 ATRAID HNRNPUL2 PGAM4 CNOT4 HMGA2 IVNS1ABP COG5 CYRIB SLITRK4 LYPD6 PLA2G4D OPHN1 SRP14 TFCP2L1 SEMA4D UBAC1
CECR2 HNRNPLL PWWP2A FAM234B PSPC1 ATXN10 ABHD15 SHTN1 COMMD5 PCGF5 C11orf87 C10orf55 GDE1 EXOC5 EXOC2 VSTM4 SOHLH2 KLHL27 KIF16B UBE2QL1 NUTM2D EEF1AKMT3 PPAT FGL1 IL33
ICOSLG DDX42 SMAD9 SHANK2 CCDC169-SOHLH2 DNMT3B CENPC MAN1A2 RFPL4B FAM204A NCOA2 DLG5 HDGFL3 PRKCI ZBTB1 ANKRD49 MIGA1 MMP8 NUTM2G TMPO KIFBP NUDT6 DDX31 CFAP91 DDX18
MBIP GBP1 NCKIPSD TENT2 STRN PRDM2 CYP2B6 HCFC2 SMDT1 LONRF2 SLC16A1 SBK1 TCEANC TARP MEGF9 BCL2L15 BIN3 PRKAR2A STK11IP RFX7 GBP3 HDAC9 RBMXL1 GABRG1 FPGT-TNNI3K
RNF152 NETO1 TNNI3K ADAMTS9 AP3D1 SPATA21 TTK TSHZ2 NEBL KRABD1
